PD189954
Homo sapiens, Probes & Drugs

Targets (4):
- CYP2C9 (cytochrome P450 family 2 subfamily C member 9): biochemical pActivity 5.58
- CYP2D6 (cytochrome P450 family 2 subfamily D member 6 (gene/pseudogene)): biochemical pActivity 4.48
- CYP3A4 (cytochrome P450 family 3 subfamily A member 4): biochemical pActivity 4.29
- SCN9A (sodium voltage-gated channel alpha subunit 9): biochemical pActivity 6.57
